Organism: Homo sapiens
Source: MSigDB 2026.2.Hs, GO biological process

Members (15):
- ANGPT1 (angiopoietin 1)
- B3GALT6 (beta-1,3-galactosyltransferase 6)
- B4GALT7 (beta-1,4-galactosyltransferase 7)
- CSGALNACT1 (chondroitin sulfate N-acetylgalactosaminyltransferase 1)
- GLCE (glucuronic acid epimerase)
- HPSE (heparanase)
- IDUA (alpha-L-iduronidase)
- NAGLU (N-acetyl-alpha-glucosaminidase)
- NDST1 (N-deacetylase and N-sulfotransferase 1)
- NDST2 (N-deacetylase and N-sulfotransferase 2)
- NDST3 (N-deacetylase and N-sulfotransferase 3)
- NDST4 (N-deacetylase and N-sulfotransferase 4)
- SLC10A7 (solute carrier family 10 member 7)
- XYLT1 (xylosyltransferase 1)
- XYLT2 (xylosyltransferase 2)

Gene list: GOBP_HEPARIN_PROTEOGLYCAN_METABOLIC_PROCESS
heparin proteoglycan metabolic process
Exact source: GO:0030202
